# respiratory system process (GO:0003016)

Organism: Homo sapiens
Source: miEAA, GO Annotations indirect mature

microRNAs (1):
- hsa-miR-877-5p
